primary ovarian insufficiency 11
Rattus norvegicus, Rat Genome Database disease ontology annotations

A primary ovarian insufficiency that is characterized by secondary amenorrhea and hypergonadotropic ovarian insufficiency, with elevated serum follicle-stimulating hormone levels before age 40 years and that has material basis in heterozygous mutation in the ERCC6 gene on chromosome 10q11.

Identifier: DOID:0080868
Synonyms: POF11; premature ovarian failure 11
Parent terms: is a autosomal dominant disease; is a primary ovarian insufficiency
Evidence codes: ISO sequence orthology

Genes annotated directly (1):
- Ercc6 (ERCC excision repair 6, chromatin remodeling factor): ISO from OMIM; ISO from ClinVar PMID:10447254
